Valence-Farazi cerebellar ataxia syndrome
Rattus norvegicus, Alliance of Genome Resources disease annotations

An autosomal recessive cerebellar ataxia characterized by hypotonia, delayed motor development with mildly delayed walking, ataxic gait, clumsiness, and cerebellar hypoplasia or dysplasia on brain imaging that has material basis in homozygous mutation in the SKOR2 gene on chromosome 18q21.

Identifier: DOID:0070721
Synonyms: VAFCAS
Parent terms: is a autosomal recessive cerebellar ataxia
Evidence codes: IEA electronic annotation

Associated genes (1):
- Skor2 (SKI family transcriptional corepressor 2): implicated via orthology, IEA based on SKOR2 (Hsa)
